Gene-disease associations from all sources, text mining included, DisGeNET
Organism: Homo sapiens

LEOPARD SYNDROME 2: RAF1
LEOPARD SYNDROME 3: BRAF
LEPROSY, EARLY-ONSET, SUSCEPTIBILITY TO: LTA
LEPROSY, SUSCEPTIBILITY TO, 2: PRKN
LEPROSY, SUSCEPTIBILITY TO, 3: TLR2
LEPROSY, SUSCEPTIBILITY TO, 5: TLR1
LEPTIN DYSFUNCTION: LEP
LETHAL CONGENITAL CONTRACTURAL SYNDROME 3: PIP5K1C, MYBPC1
LETHAL CONGENITAL CONTRACTURE SYNDROME 1: GLE1, ERBB3
LETHAL CONGENITAL CONTRACTURE SYNDROME 10: NEK9, ZC2HC1C
LETHAL CONGENITAL CONTRACTURE SYNDROME 11: GLDN
LETHAL CONGENITAL CONTRACTURE SYNDROME 4: MYBPC1
LETHAL CONGENITAL CONTRACTURE SYNDROME 5: DNM2
LETHAL CONGENITAL CONTRACTURE SYNDROME 6: ZBTB42
LETHAL CONGENITAL CONTRACTURE SYNDROME 7: CNTNAP1
LETHAL CONGENITAL CONTRACTURE SYNDROME 8: ADCY6
LETHAL CONGENITAL CONTRACTURE SYNDROME 9: ADGRG6
LEUKEMIA, ACUTE LYMPHOBLASTIC, SUSCEPTIBILITY TO, 2: IKZF1, RTEL1
LEUKEMIA, ACUTE MYELOID, SUSCEPTIBILITY TO: GATA2
LEUKEMIA, PHILADELPHIA CHROMOSOME-POSITIVE, RESISTANT TO IMATINIB: ABL1
LEUKODYSTROPHY AND ACQUIRED MICROCEPHALY WITH OR WITHOUT DYSTONIA: PLEKHG2, DLL3
LEUKODYSTROPHY, HYPOMYELINATING, 10: PYCR2
LEUKODYSTROPHY, HYPOMYELINATING, 11: POLR1C
LEUKODYSTROPHY, HYPOMYELINATING, 12: VPS11
LEUKODYSTROPHY, HYPOMYELINATING, 13: HIKESHI
LEUKODYSTROPHY, HYPOMYELINATING, 14: UFM1
LEUKODYSTROPHY, HYPOMYELINATING, 15: EPRS1
LEUKODYSTROPHY, HYPOMYELINATING, 16: TMEM106B
LEUKODYSTROPHY, HYPOMYELINATING, 17: AIMP2
LEUKODYSTROPHY, HYPOMYELINATING, 8, WITH OR WITHOUT OLIGODONTIA AND/OR HYPOGONADOTROPIC HYPOGONADISM: POLR3B
LEUKODYSTROPHY, HYPOMYELINATING, 9: RARS1
LEUKODYSTROPHY, PROGRESSIVE, EARLY CHILDHOOD-ONSET: ACER3
LEUKOENCEPHALOPATHY WITH ATAXIA: CLCN2
LEUKOENCEPHALOPATHY WITH DYSTONIA AND MOTOR NEUROPATHY: SCP2
LEUKOENCEPHALOPATHY, PROGRESSIVE, WITH OVARIAN FAILURE: AARS2, TMEM151B
LEYDIG HYPOPLASIA, TYPE I: LHCGR, GTF2A1L, STON1-GTF2A1L
LH - luteinizing hormone deficiency: LHB, PLOD1
LI-FRAUMENI SYNDROME 1: TP53
LICHTENSTEIN-KNORR SYNDROME: SLC9A1
LIDDLE SYNDROME 2: SCNN1G
